Gene set: Vasculature-artery Endothelial Cell
Species: Homo sapiens
Database: Enrichr library Tabula Sapiens
Set type: marker genes of a cell type
Resource: https://tabula-sapiens-portal.ds.czbiohub.org/

Genes (100):
A2M B2M CAV1 CLDN5 CXCL12 DEPP1 EEF1A1 EPAS1 FABP4 FAU FOS GSN H3-3B HLA-A HLA-B HLA-E HSP90AA1 IFI27 IFITM3 IGFBP3 JUN KCTD12 KLF2 MT-ATP6 MT-CO1
MT-CO2 MT-CO3 MT-CYB MT-ND1 MT-ND2 MT-ND3 MT-ND4 MT2A NHERF2 PECAM1 PTMA RDX RPL11 RPL12 RPL13A RPL15 RPL18 RPL18A RPL19 RPL21 RPL27A RPL28 RPL29 RPL3 RPL30
RPL32 RPL34 RPL35A RPL36 RPL37 RPL37A RPL39 RPL41 RPL6 RPL7A RPL8 RPL9 RPLP1 RPLP2 RPS11 RPS13 RPS14 RPS15 RPS15A RPS16 RPS18 RPS19 RPS2 RPS21 RPS23
RPS24 RPS27 RPS27A RPS28 RPS29 RPS3 RPS3A RPS4X RPS6 RPS7 RPS8 RPS9 S100A6 SPARCL1 SRGN SRP14 SYNE2 TIMP3 TM4SF1 TMSB10 TMSB4X TPT1 TXNIP VIM ZFP36
